Organism: Homo sapiens
Source: Probes & Drugs

Targets (9):
- KDR (kinase insert domain receptor): biochemical pActivity 6.1
- NEK2 (NIMA related kinase 2): biochemical pActivity 7.6
- NUAK1 (NUAK family kinase 1): biochemical pActivity 6.08
- PDGFRB (platelet derived growth factor receptor beta): biochemical pActivity 6.96
- PIK3CD (phosphatidylinositol-4,5-bisphosphate 3-kinase catalytic subunit delta): biochemical pActivity 6.28
- PIK3CG (phosphatidylinositol-4,5-bisphosphate 3-kinase catalytic subunit gamma): biochemical pActivity 6.41
- PIM1 (Pim-1 proto-oncogene, serine/threonine kinase): biochemical pActivity 6.47
- PLK1 (polo like kinase 1): cellular pActivity 8.7
- PLK3 (polo like kinase 3): cellular pActivity 6.57

Compound: GSK 461364 analogue II
